Organism: Homo sapiens
Source: miEAA, miRPathDB GO Biological process mature

microRNAs (2):
- hsa-miR-4526
- hsa-miR-3660

microRNA set: axial mesoderm morphogenesis
